Organism: Danio rerio
Source: ZFIN single-gene phenotypes, by affected structure or process
Aspect: biological process

Genes whose perturbation gives this phenotype (1):
- psmd6 (proteasome 26S subunit, non-ATPase 6): (decreased rate) rw0405bTg; rw0410hTg + MO1-psmd6 ZDB-PUB-100826-2

Phenotype: anaphase-promoting complex-dependent catabolic process
The chemical reactions and pathways resulting in the breakdown of a protein or peptide by hydrolysis of its peptide bonds, initiated by the covalent attachment of ubiquitin, with ubiquitin-protein ligation catalyzed by the anaphase-promoting complex, and mediated by the proteasome.
Identifier: GO:0031145
Synonyms: anaphase-promoting complex-dependent proteasomal ubiquitin-dependent protein breakdown; anaphase-promoting complex-dependent proteasomal ubiquitin-dependent protein catabolic process; anaphase-promoting complex-dependent proteasomal ubiquitin-dependent protein catabolism; anaphase-promoting complex-dependent proteasomal ubiquitin-dependent protein degradation; APC-dependent proteasomal ubiquitin-dependent protein catabolic process; APC-dependent proteasomal ubiquitin-dependent protein catabolism
Parent terms: is a proteasome-mediated ubiquitin-dependent protein catabolic process
